# hematopoietic or lymphoid organ development

Organism: Canis lupus familiaris
Source: Gene Ontology annotations
Aspect: biological process
Evidence codes: IEA electronic annotation

The process whose specific outcome is the progression of any organ involved in hematopoiesis (also known as hemopoiesis) or lymphoid cell activation over time, from its formation to the mature structure. Such development includes differentiation of resident cell types (stromal cells) and of migratory cell types dependent on the unique microenvironment afforded by the organ for their proper differentiation.

Genes annotated directly (1):
- LTBR (lymphotoxin beta receptor): involved in, IEA

Further genes annotated to more specific terms (19):
AIRE, CITED2, CXCR5, EPHB3, FADD, FGF10, FOXE1, FOXI3, FOXN1, HAND2, LRP5, LRRC17, NFKBIZ, PCID2, PDPN, PTPRC, TCF21, TNFRSF11A, TRAF3IP2

Identifier: GO:0048534
Synonyms: haematopoietic or lymphoid organ development; haemopoietic or lymphoid organ development; hemopoietic or lymphoid organ development
Parent terms: is a animal organ development; part of immune system development
Child terms with annotated genes: lymph node development (5); spleen development (6); thymus development (8); bone marrow development (3)
